Organism: Homo sapiens
Source: DISEASES (Jensen lab), knowledge channel; confidence from 1 to 5

Genes annotated directly (3):
- PEX2 (peroxisomal biogenesis factor 2): confidence 5, MedlinePlus | confidence 4, UniProtKB-KW
- PEX10 (peroxisomal biogenesis factor 10): confidence 5, MedlinePlus | confidence 4, UniProtKB-KW
- PEX12 (peroxisomal biogenesis factor 12): confidence 5, MedlinePlus | confidence 4, UniProtKB-KW

Genes annotated directly: confidence 5, MedlinePlus (10):
- PEX1 (peroxisomal biogenesis factor 1)
- PEX11B (peroxisomal biogenesis factor 11 beta)
- PEX13 (peroxisomal biogenesis factor 13)
- PEX14 (peroxisomal biogenesis factor 14)
- PEX16 (peroxisomal biogenesis factor 16)
- PEX19 (peroxisomal biogenesis factor 19)
- PEX26 (peroxisomal biogenesis factor 26)
- PEX3 (peroxisomal biogenesis factor 3)
- PEX5 (peroxisomal biogenesis factor 5)
- PEX6 (peroxisomal biogenesis factor 6)

Term: Zellweger syndrome
A peroxisomal biogenesis disorder that is characterized by severe neurologic dysfunction, craniofacial abnormalities, and liver dysfunction, and biochemically by the absence of peroxisome and that has material basis in autosomal recessive inheritance of a mutation in the peroxisome biogenesis factor (PEX) genes.
Identifier: DOID:905
Synonyms: cerebro hepato renal syndrome; cerebrohepatorenal syndrome; congenital iron overload; PBD, ZSS; peroxisome biogenesis disorders, Zellweger syndrome spectrum; Zellweger's syndrome
Parent terms: is a autosomal recessive disease; is a peroxisomal biogenesis disorder; is a syndrome; is a liver disease; is a kidney disease; is a Metabolic Brain Diseases, Inborn; is a Multiple Abnormalities
